Mercury poisoning
Homo sapiens, Enrichr library Rare Diseases GeneRIF ARCHS4 Predictions

Set type: genes associated with a disease
Resource: https://www.ncbi.nlm.nih.gov/gene/about-generif

Genes (200):
ABCD1, ABTB2, ACOD1, ACP2, ACP5, ACSL1, ADORA2A, ADPRH, AMPD3, ARHGAP31, ATF3, ATP13A3, B4GALT5, BCL3, C1QA, C1QC, CAPG, CCL2, CCL3L3, CCR5, CCRL2, CD14, CD163, CD274, CD40,
CD68, CDKN1A, CEBPB, CEBPD, CHMP4B, CLCF1, CLEC5A, CMPK2, COXFA4L3, CREG1, CSF3, CTSB, CTSD, CTSH, CTSL, CTSZ, CXCL16, CXCL2, CXCL3, CXCL8, CYFIP1, CYP27B1, DHX58, DRAM1, DUSP5,
EHD1, EHD4, ELL, EMILIN2, ENG, EPAS1, EPOP, FCGRT, FFAR3, FLVCR2, FOSL2, FTH1, FTL, FURIN, GAA, GADD45B, GM2A, GNS, GPR84, GRAMD1A, GRINA, GRN, HELZ2, HEXB, ICAM1,
IER3, IFIH1, IFIT3, IL10, IL15RA, IL1B, IL1RN, IL27, IL6, INSIG1, IRAK2, KCNN4, KMO, LACTB, LAMP1, LAP3, LGMN, LHFPL2, LILRB2, LILRB4, LILRB5, LMNA, MAFG, MAN2B1, MAP2K3,
MAPKAPK2, METRNL, MGAT1, MMP14, MMP19, MMP9, MOB3C, MSC, MVP, NECTIN2, NEURL3, NFKB1, NFKB2, NFKBIE, NIBAN2, NINJ1, NIPAL4, NPC2, NR1H3, NUCB1, OASL, OGFR, OLR1, PDCD1LG2, PDGFB,
PFKFB3, PI4K2A, PI4K2B, PILRA, PIM3, PLAUR, PLEKHM2, PLXND1, PML, PPARD, PPIF, PSAP, PTPN1, PVR, PXDC1, RAB20, RAB35, RAB5C, RAB7B, RASL11A, RELB, RHOC, RIPK1, RNF19B, RRAS,
RSAD2, S100A11, SBNO2, SDC4, SDF4, SERPINB2, SIGLEC1, SIRPA, SLAMF7, SLC15A3, SLC2A6, SLC39A13, SLC43A2, SLC43A3, SLC49A3, SNX9, SOCS1, SOCS3, SOD2, SPHK1, SPSB1, SQOR, SRC, SRXN1, STAB1,
STAT5A, TICAM1, TMBIM1, TMEM51, TMEM63B, TNF, TNFAIP2, TNFSF9, TNIP1, TNIP3, TNS3, TOM1, TRAF1, TRIM25, TRIP10, TSPAN4, TYMP, UNC93B1, USP12, VSIG4, WDR1, ZC3H12A, ZDHHC5, ZMYND15, ZNFX1
